Organism: Homo sapiens
Source: Gene Ontology annotations
Aspect: molecular function
Evidence codes: IBA biological aspect of ancestor; IDA direct assay; IEA electronic annotation; IMP mutant phenotype; ISS sequence or structural similarity

Genes annotated directly (7):
- AQP1 (aquaporin 1 (Colton blood group)): enables, IDA PMID:14561230
- CNGA1 (cyclic nucleotide gated channel subunit alpha 1): contributes to, ISS (occurs in retinal rod cell; occurs in photoreceptor outer segment membrane) | enables, IDA PMID:34699778; IBA
- CNGA2 (cyclic nucleotide gated channel subunit alpha 2): enables, IBA
- CNGA3 (cyclic nucleotide gated channel subunit alpha 3): enables, IDA PMID:12815043; IMP PMID:24164424; IBA; IEA
- CNGA4 (cyclic nucleotide gated channel subunit alpha 4): enables, IBA
- CNGB1 (cyclic nucleotide gated channel subunit beta 1): contributes to, ISS (occurs in retinal rod cell; occurs in photoreceptor outer segment membrane) | enables, IDA PMID:24164424; IDA PMID:34699778; IBA; IEA
- CNGB3 (cyclic nucleotide gated channel subunit beta 3): enables, IDA PMID:12815043; IDA PMID:24164424; IBA; IEA

GO term: intracellularly cGMP-activated cation channel activity
Enables the transmembrane transfer of a cation by a channel that opens when intracellular cGMP has been bound by the channel complex or one of its constituent parts.
Identifier: GO:0005223
Synonyms: intracellular cGMP activated cation channel activity; intracellular cGMP-activated cation channel activity
Parent terms: is a intracellularly cyclic nucleotide-activated monoatomic cation channel activity
